# TP53 (tumor protein p53) (part 5 of 5)

Organism: Homo sapiens
Source: TFLink, small- and large-scale evidence

Targets, continued:
SPN, SPNS1, SPNS2, SPNS3, SPO11, SPOCD1, SPOCK1, SPOCK2, SPOCK3, SPON2, SPOP, SPOPL, SPOUT1, SPP1, SPPL2A, SPPL2B, SPPL3, SPR, SPRED1, SPRED2, SPRED3, SPRING, SPRR1A, SPRR2A, SPRR2D,
SPRR3, SPRTN, SPRY1, SPRY2, SPRY3, SPRY4, SPRYD3, SPRYD4, SPRYD7, SPSB1, SPSB2, SPSB3, SPSB4, SPTAN1, SPTB, SPTBN1, SPTBN2, SPTBN4, SPTBN5, SPTLC1, SPTLC2, SPTLC3, SPTSSA, SPTSSB, SPTY2D1,
SPX, SQLE, SQOR, SQSTM1, SRA1, SRBD1, SRC, SRCAP, SRCIN1, SRD5A1, SRD5A3, SREBF1, SREBF2, SREK1, SREK1IP1, SRF, SRFBP1, SRGAP1, SRGAP2, SRGAP2B, SRGAP2C, SRGAP3, SRGN, SRI, SRL,
SRM, SRP14, SRP19, SRP54, SRP68, SRP72, SRP9, SRPK1, SRPK2, SRPRA, SRPRB, SRPX2, SRR, SRRD, SRRM1, SRRM2, SRRM3, SRRM5, SRRT, SRSF1, SRSF10, SRSF11, SRSF12, SRSF2, SRSF3,
SRSF4, SRSF5, SRSF6, SRSF7, SRSF8, SRSF9, SRXN1, SS18, SS18L1, SS18L2, SSB, SSBP1, SSBP2, SSBP3, SSBP4, SSC4D, SSC5D, SSH1, SSH2, SSH3, SSNA1, SSPN, SSPOP, SSR1, SSR2,
SSR3, SSR4, SSRP1, SSTR1, SSTR2, SSTR5, SSU72, SSUH2, SSX2IP, ST13, ST14, ST20, ST3GAL1, ST3GAL2, ST3GAL3, ST3GAL4, ST3GAL5, ST3GAL6, ST6GAL1, ST6GAL2, ST6GALNAC1, ST6GALNAC2, ST6GALNAC3, ST6GALNAC4, ST6GALNAC5,
ST6GALNAC6, ST7, ST7L, ST8SIA1, ST8SIA2, ST8SIA4, ST8SIA5, ST8SIA6, STAB1, STAC, STAC3, STAG1, STAG2, STAG3, STAM, STAM2, STAMBP, STAMBPL1, STAP2, STAR, STARD10, STARD13, STARD3, STARD3NL, STARD4,
STARD5, STARD6, STARD7, STARD8, STARD9, STAT1, STAT2, STAT3, STAT4, STAT5A, STAT5B, STAT6, STATH, STAU1, STAU2, STBD1, STC1, STC2, STEAP1, STEAP1B, STEAP2, STEAP3, STEAP4, STEEP1, STIL,
STIM1, STIM2, STIMATE, STIMATE-MUSTN1, STING1, STIP1, STK10, STK11, STK11IP, STK16, STK17A, STK17B, STK24, STK25, STK26, STK3, STK31, STK32A, STK32B, STK32C, STK33, STK35, STK36, STK38, STK38L,
STK4, STK40, STKLD1, STMN1, STMN2, STMN3, STMND1, STMP1, STN1, STOM, STOML1, STOML2, STON1, STON2, STOX1, STOX2, STPG1, STPG2, STPG4, STRA6, STRA8, STRADA, STRADB, STRAP, STRBP,
STRC, STRIP1, STRIP2, STRN, STRN3, STRN4, STS, STT3A, STT3B, STUB1, STUM, STX10, STX11, STX12, STX16, STX16-NPEPL1, STX17, STX18, STX19, STX1A, STX1B, STX2, STX3, STX4, STX5,
STX6, STX7, STX8, STXBP1, STXBP2, STXBP3, STXBP4, STXBP5, STXBP5L, STXBP6, STYK1, STYX, STYXL1, STYXL2, SUB1, SUCLA2, SUCLG1, SUCLG2, SUCO, SUDS3, SUFU, SUGCT, SUGP1, SUGP2, SUGT1,
SULF1, SULF2, SULT1A1, SULT1A2, SULT1B1, SULT1C2, SULT2B1, SULT4A1, SULT6B1, SUMF1, SUMF2, SUMO1, SUMO2, SUMO3, SUN1, SUN2, SUN3, SUN5, SUOX, SUPT16H, SUPT20H, SUPT3H, SUPT4H1, SUPT5H, SUPT6H,
SUPT7L, SUPV3L1, SURF1, SURF2, SURF4, SURF6, SUSD1, SUSD2, SUSD3, SUSD4, SUSD5, SUSD6, SUV39H1, SUV39H2, SUZ12, SV2A, SV2B, SV2C, SVBP, SVEP1, SVIL, SVIP, SVOP, SWAP70, SWI5,
SWSAP1, SWT1, SYAP1, SYBU, SYCE1L, SYCE2, SYCE3, SYCP1, SYCP2, SYCP2L, SYCP3, SYDE1, SYDE2, SYF2, SYK, SYMPK, SYN1, SYN2, SYN3, SYNC, SYNCRIP, SYNE1, SYNE2, SYNE3, SYNE4,
SYNGAP1, SYNGR1, SYNGR2, SYNGR3, SYNGR4, SYNJ1, SYNJ2, SYNJ2BP, SYNJ2BP-COX16, SYNM, SYNPO, SYNPO2, SYNPR, SYNRG, SYP, SYPL1, SYPL2, SYS1, SYS1-DBNDD2, SYT1, SYT11, SYT12, SYT13, SYT14, SYT16,
SYT17, SYT2, SYT3, SYT4, SYT5, SYT6, SYT7, SYT8, SYTL1, SYTL2, SYTL3, SYTL4, SYTL5, SYVN1, SZRD1, SZT2, TAAR1, TAAR9, TAB1, TAB2, TAB3, TACC1, TACC2, TACC3, TACO1,
TACR1, TACSTD2, TADA1, TADA2B, TADA3, TAF1, TAF10, TAF11, TAF12, TAF13, TAF15, TAF1A, TAF1B, TAF1C, TAF1D, TAF1L, TAF2, TAF3, TAF4, TAF4B, TAF5, TAF5L, TAF6, TAF6L, TAF7,
TAF8, TAF9, TAF9B, TAFA1, TAFA2, TAFA3, TAFA5, TAFAZZIN, TAGLN, TAGLN2, TAGLN3, TAL1, TALDO1, TAMALIN, TAMM41, TANC1, TANC2, TANGO2, TANGO6, TANK, TAOK1, TAOK2, TAOK3, TAP1, TAP2,
TAPBP, TAPBPL, TAPT1, TARBP1, TARBP2, TARDBP, TARS1, TARS2, TARS3, TAS1R1, TAS1R2, TAS1R3, TAS2R1, TAS2R14, TAS2R16, TAS2R39, TAS2R40, TAS2R60, TASL, TASOR, TASOR2, TASP1, TATDN1, TATDN2, TATDN3,
TAX1BP1, TAX1BP3, TBATA, TBC1D1, TBC1D10A, TBC1D10B, TBC1D10C, TBC1D12, TBC1D13, TBC1D14, TBC1D15, TBC1D16, TBC1D17, TBC1D19, TBC1D2, TBC1D20, TBC1D21, TBC1D22A, TBC1D22B, TBC1D23, TBC1D24, TBC1D25, TBC1D2B, TBC1D30, TBC1D31,
TBC1D32, TBC1D4, TBC1D5, TBC1D7, TBC1D8, TBC1D8B, TBC1D9, TBC1D9B, TBCA, TBCB, TBCC, TBCCD1, TBCD, TBCE, TBCEL, TBCK, TBK1, TBKBP1, TBL1X, TBL1XR1, TBL2, TBL3, TBP, TBPL1, TBPL2,
TBR1, TBX1, TBX10, TBX15, TBX18, TBX19, TBX2, TBX20, TBX21, TBX22, TBX3, TBX4, TBX5, TBX6, TBXA2R, TBXAS1, TBXT, TC2N, TCAF1, TCAF2C, TCAIM, TCAP, TCEA1, TCEA2, TCEA3,
TCEAL1, TCEAL3, TCEAL4, TCEAL8, TCEAL9, TCEANC, TCEANC2, TCERG1, TCERG1L, TCF12, TCF15, TCF19, TCF21, TCF23, TCF24, TCF25, TCF3, TCF4, TCF7, TCF7L1, TCF7L2, TCFL5, TCHH, TCHHL1, TCHP,
TCIRG1, TCL1A, TCN2, TCOF1, TCP1, TCP11, TCP11L1, TCP11L2, TCTA, TCTN1, TCTN2, TCTN3, TDG, TDH, TDO2, TDP1, TDP2, TDRD1, TDRD10, TDRD12, TDRD15, TDRD3, TDRD5, TDRD6, TDRD7,
TDRD9, TDRKH, TDRP, TEAD1, TEAD2, TEAD3, TEAD4, TEC, TECPR1, TECPR2, TECR, TECTB, TEDC1, TEDC2, TEF, TEFM, TEKT1, TEKT3, TEKT4, TEKT5, TEKTIP1, TEKTL1, TELO2, TEN1, TENM2,
TENM3, TENM4, TENT2, TENT4A, TENT4B, TENT5A, TENT5B, TENT5C, TEP1, TEPSIN, TERF1, TERF2, TERF2IP, TERT, TES, TESC, TESK1, TESK2, TESMIN, TESPA1, TET1, TET2, TET3, TEX10, TEX12,
TEX13C, TEX14, TEX15, TEX19, TEX2, TEX22, TEX261, TEX264, TEX29, TEX30, TEX35, TEX38, TEX44, TEX46, TEX48, TEX52, TEX53, TEX55, TEX56P, TEX9, TF, TFAM, TFAP2A, TFAP2C, TFAP2D,
TFAP2E, TFAP4, TFB1M, TFB2M, TFCP2, TFCP2L1, TFDP1, TFDP2, TFE3, TFEB, TFEC, TFF1, TFF2, TFF3, TFG, TFIP11, TFPI, TFPI2, TFPT, TFR2, TFRC, TG, TGDS, TGFA, TGFB1,
TGFB1I1, TGFB2, TGFB3, TGFBI, TGFBR1, TGFBR2, TGFBR3, TGFBR3L, TGFBRAP1, TGIF1, TGIF2, TGIF2-RAB5IF, TGM1, TGM2, TGM3, TGM5, TGM6, TGM7, TGOLN2, TGS1, TH, THADA, THAP1, THAP10, THAP11,
THAP12, THAP2, THAP3, THAP4, THAP5, THAP6, THAP7, THAP8, THAP9, THBD, THBS1, THBS2, THBS3, THBS4, THEM4, THEM6, THEMIS, THEMIS2, THG1L, THNSL1, THNSL2, THOC1, THOC2, THOC3, THOC5,
THOC6, THOC7, THOP1, THPO, THRA, THRAP3, THRB, THRSP, THSD1, THSD4, THSD7A, THSD7B, THSD8, THTPA, THUMPD1, THUMPD2, THUMPD3, THY1, THYN1, TIA1, TIAL1, TIAM1, TIAM2, TICAM1, TICAM2,
TICRR, TIFA, TIFAB, TIGAR, TIGD1, TIGD2, TIGD3, TIGD4, TIGD5, TIGD6, TIGD7, TIGIT, TIMCC, TIMELESS, TIMM10, TIMM10B, TIMM13, TIMM17A, TIMM17B, TIMM21, TIMM22, TIMM23, TIMM23B, TIMM29, TIMM44,
TIMM50, TIMM8A, TIMM8B, TIMM9, TIMMDC1, TIMP1, TIMP2, TIMP3, TIMP4, TINAG, TINAGL1, TINCR, TINF2, TIPARP, TIPE1, TIPE2, TIPE3, TIPIN, TIPRL, TIRAP, TJAP1, TJP1, TJP2, TJP3, TK1,
TK2, TKFC, TKT, TKTL1, TLCD1, TLCD2, TLCD3A, TLCD3B, TLCD4, TLCD4-RWDD3, TLCD5, TLDC2, TLE1, TLE2, TLE3, TLE4, TLE5, TLE6, TLE7, TLK1, TLK2, TLL1, TLL2, TLN1, TLN2,
TLNRD1, TLR1, TLR10, TLR3, TLR4, TLR5, TLR6, TLR8, TLR9, TLX1, TLX2, TLX3, TM2D1, TM2D2, TM2D3, TM4SF1, TM4SF18, TM4SF19, TM4SF4, TM4SF5, TM6SF1, TM7SF2, TM7SF3, TM9SF1, TM9SF2,
TM9SF3, TM9SF4, TMA16, TMA7, TMBIM1, TMBIM4, TMBIM6, TMC1, TMC2, TMC3, TMC4, TMC5, TMC6, TMC7, TMC8, TMCC1, TMCC2, TMCC3, TMCO1, TMCO2, TMCO4, TMCO6, TMED1, TMED10, TMED2,
TMED3, TMED4, TMED5, TMED7, TMED8, TMED9, TMEFF1, TMEFF2, TMEM100, TMEM101, TMEM102, TMEM105, TMEM106A, TMEM106B, TMEM106C, TMEM107, TMEM108, TMEM109, TMEM11, TMEM114, TMEM115, TMEM116, TMEM117, TMEM119, TMEM120A,
TMEM120B, TMEM121, TMEM121B, TMEM123, TMEM125, TMEM126A, TMEM126B, TMEM127, TMEM128, TMEM129, TMEM130, TMEM131, TMEM131L, TMEM132A, TMEM132B, TMEM132D, TMEM132E, TMEM134, TMEM135, TMEM138, TMEM139, TMEM140, TMEM141, TMEM143, TMEM144,
TMEM145, TMEM147, TMEM14A, TMEM14B, TMEM14C, TMEM150A, TMEM150B, TMEM150C, TMEM151A, TMEM151B, TMEM154, TMEM156, TMEM160, TMEM161A, TMEM161B, TMEM163, TMEM164, TMEM165, TMEM167A, TMEM167B, TMEM168, TMEM169, TMEM17, TMEM170A, TMEM170B,
TMEM171, TMEM174, TMEM175, TMEM176A, TMEM176B, TMEM177, TMEM178A, TMEM178B, TMEM179, TMEM179B, TMEM18, TMEM181, TMEM182, TMEM183A, TMEM184A, TMEM184B, TMEM184C, TMEM185A, TMEM185B, TMEM186, TMEM187, TMEM190, TMEM191C, TMEM192, TMEM198,
TMEM200B, TMEM200C, TMEM201, TMEM203, TMEM204, TMEM205, TMEM208, TMEM209, TMEM210, TMEM212, TMEM214, TMEM215, TMEM216, TMEM217, TMEM218, TMEM219, TMEM220, TMEM221, TMEM222, TMEM223, TMEM225B, TMEM229A, TMEM229B, TMEM230, TMEM231,
TMEM232, TMEM233, TMEM234, TMEM235, TMEM237, TMEM238, TMEM239, TMEM242, TMEM243, TMEM244, TMEM245, TMEM247, TMEM248, TMEM25, TMEM250, TMEM253, TMEM254, TMEM255B, TMEM256, TMEM256-PLSCR3, TMEM258, TMEM259, TMEM26, TMEM260, TMEM263,
TMEM265, TMEM266, TMEM267, TMEM268, TMEM270, TMEM272, TMEM273, TMEM275, TMEM278, TMEM33, TMEM35B, TMEM37, TMEM38A, TMEM38B, TMEM39A, TMEM39B, TMEM40, TMEM41A, TMEM41B, TMEM42, TMEM43, TMEM44, TMEM45A, TMEM45B, TMEM47,
TMEM50A, TMEM50B, TMEM51, TMEM52, TMEM52B, TMEM53, TMEM54, TMEM59, TMEM59L, TMEM60, TMEM62, TMEM63A, TMEM63B, TMEM63C, TMEM64, TMEM65, TMEM67, TMEM68, TMEM69, TMEM70, TMEM71, TMEM72, TMEM74, TMEM74B, TMEM78,
TMEM79, TMEM80, TMEM81, TMEM82, TMEM86A, TMEM86B, TMEM87A, TMEM87B, TMEM8B, TMEM9, TMEM91, TMEM92, TMEM94, TMEM95, TMEM97, TMEM9B, TMF1, TMIGD3, TMLHE, TMOD1, TMOD2, TMOD3, TMOD4, TMPO, TMPPE,
TMPRSS11A, TMPRSS11F, TMPRSS12, TMPRSS13, TMPRSS15, TMPRSS2, TMPRSS3, TMPRSS4, TMPRSS5, TMPRSS6, TMPRSS7, TMPRSS9, TMSB10, TMSB15A, TMSB15B, TMSB4X, TMSB4Y, TMT1A, TMT1B, TMTC1, TMTC2, TMTC3, TMTC4, TMUB1, TMUB2,
TMX1, TMX2, TMX3, TMX4, TNC, TNF, TNFAIP1, TNFAIP2, TNFAIP3, TNFAIP6, TNFAIP8, TNFRSF10A, TNFRSF10B, TNFRSF10C, TNFRSF10D, TNFRSF11A, TNFRSF11B, TNFRSF12A, TNFRSF13B, TNFRSF14, TNFRSF17, TNFRSF18, TNFRSF19, TNFRSF1A, TNFRSF1B,
TNFRSF21, TNFRSF25, TNFRSF6B, TNFRSF8, TNFRSF9, TNFSF10, TNFSF12, TNFSF13, TNFSF13B, TNFSF14, TNFSF15, TNFSF18, TNFSF4, TNFSF8, TNFSF9, TNIK, TNIP1, TNIP2, TNIP3, TNK1, TNK2, TNKS, TNKS2, TNNC1, TNNC2,
TNNI1, TNNI2, TNNI3, TNNI3K, TNNT1, TNNT2, TNNT3, TNP2, TNPO1, TNPO2, TNPO3, TNR, TNRC18, TNRC6A, TNRC6B, TNRC6C, TNS1, TNS2, TNS3, TNS4, TNXB, TOB1, TOB2, TOE1, TOGARAM1,
TOGARAM2, TOLLIP, TOM1, TOM1L1, TOM1L2, TOMM20, TOMM20L, TOMM22, TOMM34, TOMM40, TOMM40L, TOMM5, TOMM6, TOMM7, TOMM70, TONSL, TOP1, TOP1MT, TOP2A, TOP2B, TOP3A, TOP3B, TOP6BL, TOPBP1, TOPORS,
TOR1A, TOR1AIP1, TOR1AIP2, TOR1B, TOR2A, TOR3A, TOR4A, TOX, TOX2, TOX3, TOX4, TP53, TP53AIP1, TP53BP1, TP53BP2, TP53I11, TP53I13, TP53I3, TP53INP1, TP53INP2, TP53RK, TP53TG5, TP63, TP73, TPBG,
TPBGL, TPCN1, TPCN2, TPD52, TPD52L1, TPD52L2, TPGS1, TPGS2, TPH1, TPH2, TPI1, TPK1, TPM1, TPM2, TPM3, TPM4, TPMT, TPO, TPP1, TPP2, TPPP, TPPP3, TPR, TPRA1, TPRG1,
TPRG1L, TPRKB, TPRN, TPSG1, TPST1, TPST2, TPT1, TPTE2, TPX2, TRA2A, TRA2B, TRABD, TRABD2A, TRABD2B, TRAC, TRADD, TRAF1, TRAF2, TRAF3, TRAF3IP2, TRAF3IP3, TRAF4, TRAF5, TRAF6, TRAF7,
TRAFD1, TRAIP, TRAJ10, TRAJ11, TRAJ12, TRAJ13, TRAJ14, TRAJ17, TRAJ19, TRAJ20, TRAJ21, TRAJ23, TRAJ24, TRAJ26, TRAJ31, TRAJ32, TRAJ34, TRAJ37, TRAJ38, TRAJ39, TRAJ42, TRAJ43, TRAJ44, TRAJ5, TRAJ52,
TRAJ59, TRAJ6, TRAJ61, TRAJ7, TRAK1, TRAK2, TRAM1, TRAM1L1, TRAM2, TRANK1, TRAP1, TRAPPC1, TRAPPC10, TRAPPC11, TRAPPC12, TRAPPC13, TRAPPC14, TRAPPC2, TRAPPC2B, TRAPPC2L, TRAPPC3, TRAPPC3L, TRAPPC4, TRAPPC5, TRAPPC6A,
TRAPPC6B, TRAPPC8, TRAPPC9, TRAV10, TRAV12-1, TRAV12-2, TRAV13-1, TRAV13-2, TRAV16, TRAV2, TRAV20, TRAV26-1, TRAV26-2, TRAV30, TRAV36DV7, TRAV39, TRAV40, TRAV41, TRAV5, TRAV6, TRAV8-2, TRAV8-6, TRBC2, TRBJ1-1, TRBJ1-2,
TRBJ1-3, TRBJ1-4, TRBJ1-5, TRBJ2-1, TRBJ2-2, TRBJ2-2P, TRBJ2-3, TRBJ2-4, TRBJ2-5, TRBJ2-6, TRBJ2-7, TRBV11-1, TRBV11-3, TRBV13, TRBV14, TRBV20-1, TRBV20OR9-2, TRBV23-1, TRBV24-1, TRBV28, TRBV30, TRBV5-7, TRBV7-3, TRBV7-6, TRBV7-7,
TRBV9, TRDJ1, TRDMT1, TRDN, TRDV1, TRDV3, TREH, TREM2, TREML1, TREML2, TREML4, TRERF1, TREX1, TREX2, TRGJ1, TRGV1, TRGV11, TRGV2, TRGV3, TRGV4, TRGV8, TRGV9, TRHDE, TRIAP1, TRIB1,
TRIB2, TRIB3, TRIL, TRIM11, TRIM13, TRIM14, TRIM15, TRIM16, TRIM16L, TRIM2, TRIM21, TRIM22, TRIM23, TRIM24, TRIM25, TRIM26, TRIM27, TRIM28, TRIM29, TRIM3, TRIM31, TRIM32, TRIM33, TRIM34, TRIM35,
TRIM36, TRIM37, TRIM38, TRIM39, TRIM4, TRIM41, TRIM44, TRIM45, TRIM46, TRIM47, TRIM49D1, TRIM5, TRIM50, TRIM52, TRIM54, TRIM55, TRIM56, TRIM58, TRIM59, TRIM6, TRIM6-TRIM34, TRIM61, TRIM62, TRIM63, TRIM65,
TRIM66, TRIM67, TRIM68, TRIM69, TRIM7, TRIM71, TRIM73, TRIM75, TRIM8, TRIM9, TRIML2, TRIO, TRIOBP, TRIP10, TRIP11, TRIP12, TRIP13, TRIP4, TRIP6, TRIQK, TRIR, TRIT1, TRMO, TRMT1, TRMT10A,
TRMT10B, TRMT10C, TRMT11, TRMT112, TRMT13, TRMT1L, TRMT2A, TRMT44, TRMT5, TRMT6, TRMT61A, TRMT61B, TRMT9B, TRMU, TRNAU1AP, TRNP1, TRNT1, TROAP, TRPA1, TRPC1, TRPC4, TRPC4AP, TRPC6, TRPC7, TRPM1,
TRPM2, TRPM3, TRPM4, TRPM6, TRPM7, TRPM8, TRPS1, TRPT1, TRPV1, TRPV2, TRPV3, TRPV4, TRPV6, TRRAP, TRUB1, TRUB2, TSACC, TSC1, TSC2, TSC22D1, TSC22D2, TSC22D3, TSC22D4, TSEN15, TSEN2,
TSEN34, TSEN54, TSFM, TSG101, TSGA10, TSGA10IP, TSHB, TSHR, TSHZ1, TSHZ2, TSHZ3, TSKS, TSKU, TSLIG1, TSLIG2, TSLIG3A, TSLIG3B, TSLIG3C, TSLP, TSN, TSNARE1, TSNAX, TSNAX-DISC1, TSNAXIP1, TSPAN1,
TSPAN10, TSPAN11, TSPAN12, TSPAN13, TSPAN14, TSPAN15, TSPAN16, TSPAN17, TSPAN18, TSPAN19, TSPAN2, TSPAN3, TSPAN31, TSPAN32, TSPAN33, TSPAN4, TSPAN5, TSPAN6, TSPAN7, TSPAN8, TSPAN9, TSPEAR, TSPO, TSPOAP1, TSPYL1,
TSPYL2, TSPYL4, TSPYL5, TSR1, TSR2, TSR3, TSSC4, TSSK1B, TSSK2, TSSK3, TSSK4, TSSK6, TST, TSTD1, TSTD2, TSTD3P, TTBK1, TTBK2, TTC1, TTC12, TTC13, TTC14, TTC16, TTC17, TTC19,
TTC21A, TTC21B, TTC22, TTC23, TTC23L, TTC24, TTC27, TTC28, TTC29, TTC3, TTC31, TTC32, TTC33, TTC34, TTC36, TTC38, TTC39A, TTC39B, TTC39C, TTC4, TTC5, TTC6, TTC7A, TTC7B, TTC8,
TTC9, TTC9C, TTF1, TTF2, TTI1, TTI2, TTK, TTL, TTLL1, TTLL11, TTLL12, TTLL13, TTLL3, TTLL4, TTLL5, TTLL6, TTLL7, TTLL8, TTLL9, TTN, TTPA, TTPAL, TTR, TTYH1, TTYH2,
TTYH3, TUB, TUBA1A, TUBA1B, TUBA1C, TUBA4A, TUBA4B, TUBA8, TUBB, TUBB2A, TUBB2B, TUBB3, TUBB4A, TUBB4B, TUBB6, TUBB8, TUBD1, TUBE1, TUBG1, TUBG2, TUBGCP2, TUBGCP3, TUBGCP4, TUBGCP5, TUBGCP6,
TUFM, TUFT1, TULP2, TULP3, TULP4, TUNAR, TUSC1, TUSC2, TUSC3, TUT1, TUT4, TUT7, TVP23A, TVP23B, TVP23C, TWF1, TWF2, TWIST1, TWIST2, TWNK, TWSG1, TXK, TXLNA, TXLNB, TXLNG,
TXN, TXN2, TXNDC11, TXNDC12, TXNDC15, TXNDC16, TXNDC17, TXNDC5, TXNDC9, TXNIP, TXNL1, TXNL4A, TXNL4B, TXNRD1, TXNRD2, TXNRD3, TYK2, TYMP, TYMS, TYR, TYRO3, TYRP1, TYSND1, TYW1, TYW1B,
TYW2, TYW3, TYW5, TZMP1, U2AF1L4, U2AF2, U2SURP, UACA, UAP1, UAP1L1, UBA1, UBA2, UBA3, UBA5, UBA52, UBA6, UBA7, UBAC1, UBAC2, UBALD1, UBALD2, UBAP1, UBAP1L, UBAP2, UBAP2L,
UBASH3B, UBB, UBC, UBD, UBE2A, UBE2B, UBE2C, UBE2D1, UBE2D2, UBE2D3, UBE2D4, UBE2E1, UBE2E2, UBE2E3, UBE2F, UBE2F-SCLY, UBE2G1, UBE2G2, UBE2H, UBE2I, UBE2J1, UBE2J2, UBE2K, UBE2L3, UBE2L5,
UBE2L6, UBE2M, UBE2N, UBE2O, UBE2Q1, UBE2Q2, UBE2QL1, UBE2R2, UBE2S, UBE2T, UBE2V1, UBE2V2, UBE2W, UBE2Z, UBE3A, UBE3B, UBE3C, UBE3D, UBE4A, UBE4B, UBFD1, UBIAD1, UBL3, UBL4A, UBL5,
UBL7, UBLCP1, UBN1, UBN2, UBOX5, UBP1, UBQLN1, UBQLN2, UBQLN4, UBR1, UBR2, UBR3, UBR4, UBR5, UBR7, UBTD1, UBTD2, UBTF, UBXN1, UBXN10, UBXN11, UBXN2A, UBXN2B, UBXN4, UBXN6,
UBXN7, UBXN8, UCHL1, UCHL3, UCHL5, UCK1, UCK2, UCKL1, UCN2, UCP1, UCP2, UCP3, UEVLD, UFC1, UFD1, UFL1, UFM1, UFSP1, UFSP2, UGCG, UGDH, UGGT1, UGGT2, UGP2, UGT1A3,
UGT1A5, UGT1A6, UGT1A7, UGT2B11, UGT2B15, UGT2B4, UGT2B7, UGT8, UHMK1, UHRF1, UHRF2, UIMC1, ULBP1, ULBP2, ULBP3, ULK1, ULK2, ULK3, ULK4, UMAD1, UMODL1, UMPS, UNC119, UNC119B, UNC13A,
UNC13B, UNC13C, UNC13D, UNC45A, UNC45B, UNC50, UNC5A, UNC5B, UNC5C, UNC5CL, UNC5D, UNC79, UNC80, UNC93B1, UNCX, UNG, UNK, UNKL, UPB1, UPF1, UPF2, UPF3A, UPF3B, UPK2, UPK3B,
UPK3BL1, UPP1, UPP2, UPRT, UQCC1, UQCC2, UQCC3, UQCC4, UQCC5, UQCC6, UQCR10, UQCR11, UQCRB, UQCRC1, UQCRC2, UQCRFS1, UQCRH, UQCRQ, URAD, URB1, URB2, URGCP, URGCP-MRPS24, URI1, URM1,
UROC1, UROD, UROS, USB1, USE1, USF1, USF2, USF3, USH1C, USH1G, USH2A, USHBP1, USO1, USP1, USP10, USP11, USP12, USP13, USP14, USP15, USP16, USP17L24, USP18, USP19, USP2,
USP20, USP21, USP22, USP24, USP25, USP27X, USP28, USP3, USP30, USP31, USP32, USP33, USP34, USP35, USP36, USP37, USP38, USP39, USP4, USP40, USP41P, USP42, USP43, USP44, USP45,
USP46, USP47, USP48, USP49, USP5, USP50, USP51, USP53, USP54, USP6NL, USP7, USP8, USP9X, USPL1, UST, UTP11, UTP14A, UTP14C, UTP15, UTP18, UTP20, UTP23, UTP25, UTP3, UTP4,
UTP6, UTRN, UTS2B, UVRAG, UVSSA, UXS1, UXT, VAC14, VAMP1, VAMP2, VAMP3, VAMP4, VAMP5, VAMP7, VAMP8, VANGL1, VANGL2, VAPA, VAPB, VARS1, VARS2, VASH1, VASH2, VASN, VASP,
VAT1, VAT1L, VAV1, VAV2, VAV3, VAX2, VBP1, VCAN, VCF1, VCF2, VCL, VCP, VCPIP1, VCPKMT, VCX, VDAC1, VDAC2, VDAC3, VDR, VEGFA, VEGFB, VEGFC, VENTX, VEPH1, VEZF1,
VEZT, VGF, VGLL2, VGLL3, VGLL4, VHL, VIL1, VILL, VIM, VIP, VIPAS39, VIPR1, VIPR2, VIRMA, VKORC1, VKORC1L1, VLDLR, VMA12, VMA21, VMA22, VMAC, VMP1, VN1R2, VNN1, VNN3P,
VOPP1, VPREB3, VPS11, VPS13A, VPS13B, VPS13C, VPS13D, VPS16, VPS18, VPS25, VPS26A, VPS26B, VPS26C, VPS28, VPS29, VPS33A, VPS33B, VPS35, VPS35L, VPS36, VPS37A, VPS37B, VPS37C, VPS37D, VPS39,
VPS41, VPS45, VPS4A, VPS4B, VPS50, VPS51, VPS52, VPS53, VPS54, VPS72, VPS8, VPS9D1, VRK1, VRK2, VRK3, VRTN, VSIG1, VSIG10, VSIG10L, VSIG8, VSIR, VSNL1, VSTM2A, VSTM2B, VSTM2L,
VSTM4, VSX2, VTA1, VTCN1, VTI1A, VTI1B, VTN, VWA1, VWA2, VWA3A, VWA3B, VWA5A, VWA5B1, VWA5B2, VWA7, VWA8, VWC2, VWC2L, VWCE, VWDE, VWF, VXN, WAC, WAPL, WARS1,
WARS2, WAS, WASF1, WASF2, WASF3, WASHC2A, WASHC2C, WASHC3, WASHC4, WASHC5, WASL, WBP1, WBP11, WBP1L, WBP2, WBP2NL, WBP4, WDCP, WDFY1, WDFY2, WDFY3, WDFY4, WDHD1, WDPCP, WDR1,
WDR11, WDR12, WDR13, WDR17, WDR18, WDR19, WDR20, WDR24, WDR25, WDR26, WDR27, WDR3, WDR31, WDR33, WDR35, WDR36, WDR37, WDR38, WDR4, WDR41, WDR43, WDR44, WDR45, WDR45B, WDR46,
WDR47, WDR48, WDR5, WDR53, WDR54, WDR55, WDR59, WDR5B, WDR6, WDR62, WDR64, WDR7, WDR70, WDR72, WDR73, WDR74, WDR75, WDR76, WDR77, WDR81, WDR82, WDR83, WDR83OS, WDR86, WDR87,
WDR89, WDR90, WDR91, WDR93, WDR97, WDSUB1, WDTC1, WEE1, WFDC2, WFDC3, WFDC6, WFIKKN1, WFIKKN2, WFS1, WHAMM, WHR1, WHRN, WIF1, WIPF1, WIPF2, WIPF3, WIPI1, WIPI2, WIZ, WLS,
WNK1, WNK2, WNK3, WNK4, WNT1, WNT10A, WNT10B, WNT11, WNT2, WNT2B, WNT3, WNT3A, WNT4, WNT5A, WNT5B, WNT6, WNT7A, WNT7B, WNT9A, WRAP53, WRAP73, WRN, WRNIP1, WSB1, WSB2,
WSCD1, WSCD2, WT1, WTAP, WTIP, WWC1, WWC2, WWC3, WWOX, WWP1, WWP2, WWTR1, XAB2, XAF1, XAGE3, XBP1, XCL1, XCR1, XDH, XG, XIAP, XIRP2, XKR4, XKR5, XKR6,
XKR8, XKR9, XKRX, XPA, XPC, XPNPEP1, XPNPEP2, XPNPEP3, XPO1, XPO4, XPO5, XPO6, XPO7, XPOT, XPR1, XRCC1, XRCC2, XRCC3, XRCC4, XRCC5, XRCC6, XRN1, XRN2, XRRA1, XTBD1,
XXYLT1, XYLB, XYLT1, XYLT2, YAE1, YAF2, YAP1, YARS1, YARS2, YBEY, YBX1, YBX2, YBX3, YDJC, YEATS2, YEATS4, YES1, YIF1A, YIF1B, YIPF1, YIPF2, YIPF3, YIPF4, YIPF5, YIPF6,
YIPF7, YJEFN3, YJU2, YJU2B, YKT6, YLPM1, YME1L1, YOD1, YPEL1, YPEL2, YPEL3, YPEL4, YPEL5, YRDC, YTHDC1, YTHDC2, YTHDF1, YTHDF2, YTHDF3, YWHAB, YWHAE, YWHAG, YWHAH, YWHAQ, YWHAZ,
YY1, YY1AP1, ZACN, ZAP70, ZAR1, ZAR1L, ZBBX, ZBED1, ZBED10P, ZBED11, ZBED2, ZBED3, ZBED4, ZBED5, ZBED6, ZBED8, ZBED8L, ZBP1, ZBTB1, ZBTB10, ZBTB11, ZBTB12, ZBTB14, ZBTB16, ZBTB17,
ZBTB18, ZBTB2, ZBTB20, ZBTB21, ZBTB22, ZBTB24, ZBTB25, ZBTB26, ZBTB3, ZBTB32, ZBTB33, ZBTB34, ZBTB35, ZBTB37, ZBTB38, ZBTB39, ZBTB4, ZBTB40, ZBTB41, ZBTB42, ZBTB43, ZBTB44, ZBTB45, ZBTB46, ZBTB47,
ZBTB48, ZBTB49, ZBTB5, ZBTB6, ZBTB7A, ZBTB7B, ZBTB7C, ZBTB8A, ZBTB8B, ZBTB9, ZC2HC1A, ZC2HC1C, ZC3H10, ZC3H11A, ZC3H11B, ZC3H11D, ZC3H12A, ZC3H12C, ZC3H12D, ZC3H13, ZC3H14, ZC3H15, ZC3H18, ZC3H3, ZC3H4,
ZC3H6, ZC3H7A, ZC3H7B, ZC3H8, ZC3HAV1, ZC3HAV1L, ZC3HC1, ZC4H2, ZCCHC10, ZCCHC12, ZCCHC14, ZCCHC17, ZCCHC18, ZCCHC2, ZCCHC24, ZCCHC4, ZCCHC7, ZCCHC8, ZCCHC9, ZCRB1, ZCWPW1, ZCWPW2, ZDBF2, ZDHHC1, ZDHHC11,
ZDHHC11B, ZDHHC12, ZDHHC13, ZDHHC14, ZDHHC16, ZDHHC17, ZDHHC18, ZDHHC19, ZDHHC2, ZDHHC20, ZDHHC21, ZDHHC22, ZDHHC23, ZDHHC24, ZDHHC3, ZDHHC4, ZDHHC5, ZDHHC6, ZDHHC7, ZDHHC8, ZDHHC9, ZEB1, ZEB2, ZER1, ZFAND1,
ZFAND2A, ZFAND2B, ZFAND3, ZFAND4, ZFAND5, ZFAND6, ZFAT, ZFC3H1, ZFHX2, ZFHX3, ZFHX4, ZFP1, ZFP14, ZFP2, ZFP28, ZFP3, ZFP30, ZFP36, ZFP36L1, ZFP36L2, ZFP37, ZFP41, ZFP42, ZFP57, ZFP62,
ZFP64, ZFP69, ZFP69B, ZFP82, ZFP90, ZFP91, ZFP91-CNTF, ZFPL1, ZFPM1, ZFPM2, ZFR, ZFR2, ZFTA, ZFTRAF1, ZFX, ZFY, ZFYVE1, ZFYVE16, ZFYVE19, ZFYVE21, ZFYVE26, ZFYVE27, ZFYVE28, ZFYVE9, ZG16B,
ZGLP1, ZGPAT, ZGRF1, ZHX1, ZHX1-C8orf76, ZHX2, ZHX3, ZIC1, ZIC2, ZIC4, ZIC5, ZIK1, ZIM2, ZKSCAN1, ZKSCAN2, ZKSCAN3, ZKSCAN4, ZKSCAN5, ZKSCAN7, ZKSCAN8, ZMAT1, ZMAT2, ZMAT3, ZMAT4, ZMAT5,
ZMIZ1, ZMIZ2, ZMPSTE24, ZMYM1, ZMYM2, ZMYM3, ZMYM4, ZMYM5, ZMYM6, ZMYND10, ZMYND11, ZMYND12, ZMYND15, ZMYND19, ZMYND8, ZNF10, ZNF100, ZNF101, ZNF106, ZNF107, ZNF112, ZNF114, ZNF117, ZNF12, ZNF121,
ZNF124, ZNF132, ZNF133, ZNF134, ZNF136, ZNF138, ZNF14, ZNF140, ZNF141, ZNF142, ZNF143, ZNF146, ZNF148, ZNF154, ZNF155, ZNF16, ZNF160, ZNF165, ZNF169, ZNF17, ZNF174, ZNF175, ZNF177, ZNF18, ZNF180,
ZNF181, ZNF182, ZNF184, ZNF185, ZNF189, ZNF19, ZNF195, ZNF197, ZNF2, ZNF20, ZNF200, ZNF202, ZNF205, ZNF207, ZNF208, ZNF211, ZNF212, ZNF213, ZNF214, ZNF215, ZNF217, ZNF219, ZNF22, ZNF221, ZNF222,
ZNF223, ZNF224, ZNF225, ZNF226, ZNF227, ZNF229, ZNF23, ZNF230, ZNF232, ZNF233, ZNF234, ZNF235, ZNF236, ZNF239, ZNF24, ZNF248, ZNF25, ZNF250, ZNF251, ZNF253, ZNF254, ZNF256, ZNF257, ZNF26, ZNF260,
ZNF263, ZNF264, ZNF266, ZNF267, ZNF268, ZNF273, ZNF274, ZNF275, ZNF276, ZNF277, ZNF28, ZNF280A, ZNF280B, ZNF280C, ZNF280D, ZNF281, ZNF282, ZNF283, ZNF284, ZNF285, ZNF286A, ZNF286B, ZNF287, ZNF292, ZNF296,
ZNF3, ZNF30, ZNF300, ZNF302, ZNF304, ZNF311, ZNF316, ZNF317, ZNF318, ZNF319, ZNF32, ZNF320, ZNF321P, ZNF322, ZNF324, ZNF324B, ZNF326, ZNF329, ZNF331, ZNF333, ZNF334, ZNF335, ZNF337, ZNF33A, ZNF33B,
ZNF34, ZNF341, ZNF343, ZNF345, ZNF346, ZNF347, ZNF35, ZNF350, ZNF354A, ZNF354B, ZNF354C, ZNF358, ZNF362, ZNF365, ZNF366, ZNF367, ZNF37A, ZNF382, ZNF383, ZNF384, ZNF385A, ZNF385B, ZNF385C, ZNF385D, ZNF391,
ZNF394, ZNF395, ZNF396, ZNF397, ZNF398, ZNF404, ZNF407, ZNF408, ZNF41, ZNF410, ZNF414, ZNF416, ZNF417, ZNF418, ZNF419, ZNF420, ZNF423, ZNF425, ZNF426, ZNF428, ZNF429, ZNF43, ZNF430, ZNF431, ZNF432,
ZNF433, ZNF436, ZNF438, ZNF439, ZNF44, ZNF440, ZNF441, ZNF442, ZNF443, ZNF444, ZNF445, ZNF446, ZNF449, ZNF45, ZNF451, ZNF454, ZNF460, ZNF461, ZNF462, ZNF468, ZNF469, ZNF470, ZNF471, ZNF473, ZNF474,
ZNF48, ZNF480, ZNF483, ZNF484, ZNF485, ZNF487, ZNF488, ZNF490, ZNF491, ZNF493, ZNF496, ZNF497, ZNF500, ZNF501, ZNF502, ZNF503, ZNF506, ZNF507, ZNF510, ZNF511, ZNF511-PRAP1, ZNF512, ZNF512B, ZNF513, ZNF514,
ZNF516, ZNF517, ZNF518A, ZNF518B, ZNF519, ZNF521, ZNF524, ZNF525, ZNF526, ZNF527, ZNF528, ZNF529, ZNF530, ZNF532, ZNF536, ZNF540, ZNF541, ZNF543, ZNF544, ZNF546, ZNF547, ZNF548, ZNF549, ZNF550, ZNF551,
ZNF552, ZNF554, ZNF555, ZNF556, ZNF557, ZNF558, ZNF559, ZNF560, ZNF561, ZNF562, ZNF563, ZNF564, ZNF565, ZNF566, ZNF567, ZNF568, ZNF569, ZNF57, ZNF570, ZNF571, ZNF572, ZNF573, ZNF574, ZNF575, ZNF576,
ZNF577, ZNF579, ZNF580, ZNF581, ZNF582, ZNF583, ZNF584, ZNF585A, ZNF585B, ZNF586, ZNF587, ZNF587B, ZNF589, ZNF592, ZNF593, ZNF594, ZNF596, ZNF597, ZNF598, ZNF599, ZNF600, ZNF605, ZNF606, ZNF607, ZNF608,
ZNF609, ZNF610, ZNF611, ZNF613, ZNF614, ZNF615, ZNF616, ZNF618, ZNF619, ZNF620, ZNF621, ZNF622, ZNF623, ZNF624, ZNF625, ZNF625-ZNF20, ZNF626, ZNF627, ZNF628, ZNF629, ZNF630, ZNF638, ZNF639, ZNF641, ZNF644,
ZNF646, ZNF648, ZNF649, ZNF652, ZNF653, ZNF654, ZNF655, ZNF658, ZNF66, ZNF660, ZNF662, ZNF664, ZNF667, ZNF668, ZNF669, ZNF670, ZNF670-ZNF695, ZNF671, ZNF672, ZNF674, ZNF675, ZNF677, ZNF678, ZNF679, ZNF680,
ZNF682, ZNF684, ZNF687, ZNF688, ZNF689, ZNF69, ZNF691, ZNF692, ZNF695, ZNF696, ZNF697, ZNF699, ZNF7, ZNF70, ZNF700, ZNF701, ZNF703, ZNF704, ZNF705A, ZNF705EP, ZNF706, ZNF707, ZNF708, ZNF709, ZNF71,
ZNF710, ZNF711, ZNF713, ZNF714, ZNF717, ZNF718, ZNF721, ZNF724, ZNF727, ZNF728, ZNF730, ZNF736, ZNF738, ZNF74, ZNF740, ZNF746, ZNF747, ZNF749, ZNF750, ZNF75A, ZNF75D, ZNF76, ZNF761, ZNF763, ZNF764,
ZNF765, ZNF766, ZNF768, ZNF77, ZNF770, ZNF771, ZNF772, ZNF773, ZNF774, ZNF775, ZNF776, ZNF777, ZNF778, ZNF780A, ZNF780B, ZNF781, ZNF782, ZNF783, ZNF784, ZNF785, ZNF786, ZNF787, ZNF788P, ZNF789, ZNF79,
ZNF790, ZNF791, ZNF792, ZNF793, ZNF799, ZNF8, ZNF800, ZNF804A, ZNF804B, ZNF805, ZNF808, ZNF81, ZNF813, ZNF814, ZNF816, ZNF821, ZNF823, ZNF827, ZNF829, ZNF83, ZNF830, ZNF835, ZNF836, ZNF837, ZNF839,
ZNF84, ZNF841, ZNF843, ZNF844, ZNF845, ZNF846, ZNF85, ZNF850, ZNF852, ZNF853, ZNF860, ZNF862, ZNF865, ZNF875, ZNF878, ZNF879, ZNF880, ZNF888, ZNF891, ZNF91, ZNF92, ZNF93, ZNFX1, ZNG1A, ZNG1B,
ZNG1C, ZNG1E, ZNHIT1, ZNHIT2, ZNHIT3, ZNHIT6, ZNRD2, ZNRF1, ZNRF2, ZNRF3, ZP1, ZP2, ZP3, ZPBP, ZPBP2, ZPLD1, ZPR1, ZRANB2, ZRANB3, ZRSR2, ZSCAN10, ZSCAN12, ZSCAN16, ZSCAN18, ZSCAN2,
ZSCAN20, ZSCAN21, ZSCAN22, ZSCAN23, ZSCAN25, ZSCAN26, ZSCAN29, ZSCAN30, ZSCAN31, ZSCAN32, ZSCAN5A, ZSCAN5C, ZSCAN9, ZSWIM1, ZSWIM2, ZSWIM3, ZSWIM4, ZSWIM5, ZSWIM6, ZSWIM7, ZSWIM8, ZSWIM9, ZUP1, ZW10, ZWILCH,
ZWINT, ZXDA, ZXDB, ZXDC, ZYG11A, ZYG11B, ZYX, ZZEF1, ZZZ3
